microRNA set: regulation of melanin biosynthetic process (GO:0048021)
Species: Homo sapiens
Database: miEAA, GO Annotations indirect mature

microRNAs (46):
hsa-miR-124-3p, hsa-miR-1281, hsa-miR-129-5p, hsa-miR-1297, hsa-miR-1343-3p, hsa-miR-150-5p, hsa-miR-1976, hsa-miR-2355-5p, hsa-miR-23a-5p, hsa-miR-23b-5p, hsa-miR-26a-5p, hsa-miR-26b-5p, hsa-miR-3157-5p, hsa-miR-320a-3p, hsa-miR-361-3p, hsa-miR-3680-3p, hsa-miR-4279, hsa-miR-4465, hsa-miR-450b-5p, hsa-miR-4691-3p, hsa-miR-4714-3p, hsa-miR-4722-3p, hsa-miR-4726-3p, hsa-miR-484, hsa-miR-507,
hsa-miR-557, hsa-miR-5571-5p, hsa-miR-5697, hsa-miR-660-3p, hsa-miR-6727-3p, hsa-miR-6736-3p, hsa-miR-6742-3p, hsa-miR-6772-3p, hsa-miR-6783-3p, hsa-miR-6787-3p, hsa-miR-6791-3p, hsa-miR-6802-3p, hsa-miR-6819-3p, hsa-miR-6829-3p, hsa-miR-6852-5p, hsa-miR-6877-3p, hsa-miR-6879-3p, hsa-miR-6887-3p, hsa-miR-7106-3p, hsa-miR-769-3p, hsa-miR-939-3p
